Organism: Candida tropicalis MYA-3404
Source: Gene Ontology annotations
Aspect: molecular function
Evidence codes: IEA electronic annotation

Genes annotated directly (2):
- CTRG_02096: enables, IEA
- CTRG_03138: enables, IEA

GO term: thiosulfate-cyanide sulfurtransferase activity
Catalysis of the reaction: thiosulfate + hydrogen cyanide = thiocyanate + sulfite + 2 H+.
Identifier: GO:0004792
Parent terms: is a sulfurtransferase activity
